Organism: Homo sapiens
Source: ChEA3 tissue library, circulatory
Content: genes co-expressed with the factor in samples of this tissue

Co-expressed genes (300):
RP11-406A20.5, RP13-278H16.2, SEPHS2P1, RP13-150K15.1, ATP6V1G1P3, RP11-740D6.3, RP11-40A7.2, MOS, OC90, OR4Q3, TNP2, CSF2RBP1, TRBV7-3, MTNR1B, KB-1589B1.4, AC074338.5, OR10G4, CH17-128G5.1, TRBV30, RP11-776A13.2, PPP3R2, NLRP5, TTR, RIOK3P1, GSTM3P1,
AC255093.2, FAHD2P1, DUX4L35, RPL36P4, RP11-1212A22.7, TGM6, RP1-253B10.1, MAGEA5P, RP11-579D7.8, YBX1P4, RP11-146F11.4, AZU1P1, BNIP3P3, AC079781.8, RP11-263I1.1, XXYAC-YRM2136_A.2, TH, BNIP3P41, C16orf90, DUX4L9, RP11-540D14.8, ABC7-42391500H16.4, CDK2AP2P2, RP11-574K11.27, CTD-2224J9.7,
OR2T33, GRID2IP, RP11-49E18.1, TRBJ2-7, IGKV1D-17, RP3-336K20__B.2, CICP23, RHOXF1, ZSWIM5P1, MYOD1, RP11-328P23.2, GGTLC5P, RP11-467L13.5, SULF2, FAM90A1, KB-1572G7.4, OR1F12P, NEFHP1, ZNRF2P1, RP11-215G15.4, DUX4L27, AC037459.4, AC006987.6, AC073264.6, RP11-302M6.4,
RP11-565P22.6, ALG1L6P, OPTC, RP11-541E12.1, EPO, ANKRD54P1, SPATA25, FOXA1, PLK5, CTC-360G5.8, PFN1P10, RP11-927P21.7, TMX2-CTNND1, CACNG3, COX5BP1, AC004837.3, CTBP2P5, RP4-816N1.8, FAM86FP, RP11-885B4.2, AC027612.4, RP11-342F21.1, FAM170A, TECRP2, MCRIP2P1,
NPFFR2, ATP6V0A4, KLHDC9, RP11-290H9.2, MEF2B, RP11-599B13.6, AC129492.1, TRBV7-2, C19orf81, GPAA1P1, MLN, RAET1L, CTD-2135J3.4, ABC12-47964100C23.1, CD79B, PCDHGC4, COL4A6, AC013268.3, CARD9, HOXB8, AC138035.3, RP11-34P13.16, PTBP1P, NKAIN1P1, MYO5BP1,
TPBGL, RP11-757F18.3, HSFX1, AL513122.1, PRKXP1, SAXO4, SOX15, MGAT5B, IMPDH1P10, RP11-298A10.2, RP11-793I11.1, SLC43A2, TP53TG3E, NYAP1, RP11-5A19.5, PHOSPHO1, PLEKHM1, CTC-281F24.5, AANAT, LMO1, PIGZ, SPMAP2L, GNRHR2P1, GOLGA8O, RP11-262H14.5,
TBC1D3P5, AC003682.17, RP11-1006G14.5, RP4-669P10.19, BCRP8, TFAMP1, AL021546.6, FAM167B, PHC1P1, KRT19, ZNF705A, SNX18P2, RP11-330H6.5, STX16-NPEPL1, RP11-460N20.3, AK4P4, ALOX12, MIR1199, CERS1, LMTK1, RP5-966M1.6, CMTM1, ACSF2, TG, KRT8P42,
F8A2, RHO, GRN, RP11-216L13.17, ABCB4, MMP25, DUX4L50, MUC20P1, ALG1L10P, APLN, HSD17B1P1, IFITM5, FAM8A6P, GGT1, EIF4EBP1P1, C17orf67, CLEC4GP1, RP11-255A11.4, SNPH, RP11-434C1.4, TEKT4P2, SLC45A1, LRRC20, RP11-887P2.3, GAA,
ACTL7B, DUSP8P5, EPOR, FAM3D, FAM53A, CCDC188, ENGASE, TMCC2, ABHD17AP4, UPK3BP1, SCAMP5, HOXB5, RP11-382B18.3, ANKRD23, AC005077.14, RP11-402P6.15, PLXND1, RP5-878I13.2, AC090958.5, IGKV1OR2-1, COL27A1, KRTAP5-2, TACSTD2, THAP8, RP11-229P13.27,
SH3GL1P3, CBARP, IQSEC3P1, SLC4A11, POU4F3, KRT18P52, TCF15, CT476828.21, CT476828.5, ST20-MTHFS, HSD17B1, HOXB6, AC018755.16, HYAL3, FOXO6, CTXN1, RP11-326A19.2, SIGLEC16, RP11-304C16.3, ELAVL4, RP11-569D9.5, RP11-336N8.2, CDHR2, NUS1P1, ATP5F1AP4,
BORCS6, INCA1, TMEM74B, TBC1D3D, RP11-274B21.3, RHBDF2, MPPED1, FAM171A2, OSBPL7, PLCH2, SEMA4G, RP11-289I10.2, TRIM46, SPACDR, IDUA, HSD11B1L, PAWRP1, TEKT4, TMEM175, RP11-178C3.8, SPACA4, RP11-274B21.4, TBC1D3, IGSF23, HCG4P3,
MAN2B2, SLC9A5, TSPEAR, RP1-300I2.2, EXD3, RGS11, EPOP, FCHSD1, OXCT2P1, MYPOP, EFNB1, ABCA7, EVI5L, SGSH, C17orf100, VPS37D, RP4-803A2.1, ASIC3, ZDHHC1, ZFHX2, SLC25A42, APBA3, DAGLA, PCDHA2, CEBPE

Transcription factor: HMX1 (H6 family homeobox 1)
